# lacquer

Organism: Homo sapiens
Source: Harmonizome dataset TISSUES Text-mining Tissue Protein Expression Evidence Scores
Set type: tissue
Association: protein-tissue associations from automated text-mining of biomedical literature
Measurement: association by text-mining

Any of various durable natural varnishes; especially: a varnish obtained from an Asian sumac (Rhus verniciflua). (BRENDA Tissue and Enzyme Source Ontology, BTO_0000703)

Genes (13):
CDC5L, MYRF, CNOT8, DDX19B, CHRFAM7A, ALK, PTGDS, MYC, GSR, HRAS, GOT1, PCNA, GOT2
